Organism: Homo sapiens
Source: Harmonizome dataset Pathway Commons Protein-Protein Interactions
Set type: interacting protein
Association: protein-protein associations from low-throughput or high-throughput protein-protein interaction data
Measurement: association by data aggregation

Genes (621):
A1CF, ABCB6, ABCF1, ABT1, ACLY, ACOT9, ACVR1, ACVR1B, ACVR2A, ACVR2B, ACVRL1, ADD1, ADD3, AIMP1, AIMP2, AKAP8, ALKBH5, ALYREF, ANKRD13A, ANKRD30B, AP2A1, APEX1, API5, ARRB1, ASCC3,
ASF1A, ASPH, ATIC, AUH, BAG1, BANF1, BCLAF1, BIRC2, BMPR1A, BMPR1B, BPIFC, BUD23, BYSL, C19orf53, C1QBP, CALD1, CAMSAP3, CAPRIN1, CARM1, CCAR1, CCDC124, CCDC59, CCDC86, CCDC88C, CCT2,
CCT3, CCT4, CCT5, CCT6A, CCT7, CDC5L, CELF1, CENPV, CGGBP1, CHCHD1, CIRBP, CKAP5, CLIP4, CLPB, CMAS, CMYA5, CNBP, CNP, COBLL1, CPSF1, CPSF2, CPSF6, CPSF7, CRCP, CSDE1,
CSNK2B, CSTF1, CSTF2, CSTF3, CTCF, CTNND1, CWF19L1, DARS1, DAZAP1, DBR1, DDB1, DDB2, DDX1, DDX17, DDX18, DDX21, DDX39B, DDX3X, DDX3Y, DDX42, DDX46, DDX47, DDX5, DDX54, DDX55,
DDX6, DECR1, DECR2, DHRS2, DHX15, DHX16, DHX38, DHX9, DIABLO, DIS3, DIS3L2, DKC1, DNAH1, DNAJC9, DPY30, DRG1, DTYMK, DUS3L, DZIP3, EEF1E1, EFTUD2, EHHADH, EIF2AK2, EIF2S1, EIF2S2,
EIF2S3, EIF3A, EIF3B, EIF3C, EIF3D, EIF3E, EIF3F, EIF3L, EIF4A1, EIF4B, EIF4E, EIF4G1, EIF4H, EIF5B, ELAVL1, ELF1, ELP1, EMG1, EML4, EPB41L2, EPB41L5, EPRS1, ERH, ERI1, ESF1,
ESRP2, EWSR1, EXOSC1, EXOSC2, EXOSC4, EXOSC5, EXOSC6, EXOSC7, EXOSC9, FARP1, FASTKD2, FBL, FEN1, FHOD1, FMR1, FN1, FOXK1, FOXK2, FUBP1, FUBP3, FUS, FXR1, G3BP1, G3BP2, GAR1,
GEMIN5, GLUD1, GPKOW, GRB7, GRSF1, GRWD1, GTF2B, GTF2E1, GTF2E2, GTF2I, GTPBP1, GTPBP10, GUF1, H1-0, H1-10, H1-2, H1-4, H1-5, H2BC1, H3-3A, H4C6, HADHB, HARS1, HARS2, HDLBP,
HEXIM1, HEXIM2, HKDC1, HMGB1, HMGB2, HMGB3, HMGCS1, HNF4A, HNRNPA0, HNRNPA1, HNRNPA2B1, HNRNPA3, HNRNPAB, HNRNPC, HNRNPD, HNRNPDL, HNRNPF, HNRNPH1, HNRNPH2, HNRNPH3, HNRNPK, HNRNPL, HNRNPLL, HNRNPM, HNRNPR,
HNRNPU, HNRNPUL1, HP1BP3, HS2ST1, HSDL2, HSPA1B, HSPA8, HSPA9, IARS1, IGF2BP1, IGF2BP2, IGF2BP3, IK, ILF2, ILF3, IMP3, IMPDH2, INTS3, IRAK1, IRAK2, IRF4, ITCH, KARS1, KHDRBS1, KHSRP,
KIFC1, KLF16, KPNA2, KPNB1, LAD1, LAMTOR5, LARP1, LARS1, LDHA, LIG3, LIN28B, LNX2, LONP1, LRPPRC, LRRC47, LRRC59, LSM1, LSM14A, LSM14B, LSM2, LSM3, LSM6, LSM7, LUC7L, LUC7L2,
LUC7L3, LYZ, MACF1, MAGED1, MAP4, MAP4K4, MAPT, MARCKS, MARCKSL1, MARK2, MARS1, MATR3, MAZ, MCM3, MCM5, ME2, METTL1, METTL16, METTL17, MGME1, MGMT, MICU1, MOGS, MORF4L2, MPG,
MPHOSPH10, MRM1, MRPL11, MRPL22, MRPS12, MRPS18B, MRPS2, MRPS23, MRPS9, MSH2, MSH3, MSH6, MTDH, MTHFD1, MTHFD1L, MTREX, MYBBP1A, NAA38, NARS1, NARS2, NEDD4L, NELFA, NELFB, NELFCD, NELFE,
NFATC2IP, NME1, NME2, NMT1, NOA1, NOB1, NOC4L, NOLC1, NONO, NOP56, NOP9, NPLOC4, NRF1, NSUN2, NSUN4, NT5DC2, NUCLEOLIN, NUDT21, NUSAP1, NXF1, P4HB, PABPC1, PABPN1, PARP1, PARP2,
PATL1, PATZ1, PBXIP1, PCBP1, PCBP2, PDF, PECR, PEG3, PES1, PGD, PIP4K2A, PLK1, PLOD1, PLRG1, PNKP, PNN, POLB, POLD1, POLDIP3, POLG, POLG2, POLR1C, POLR1D, POLR2B, POLR2C,
POLR2E, POLR2H, POLR3A, POLR3B, POLR3C, POLR3D, POLR3E, POLR3F, POLR3H, POLRMT, POP1, POP4, POP5, PPP1CA, PPP1R10, PRKCI, PRKDC, PRMT1, PRP4K, PRPF19, PRPF31, PRPF6, PRPF8, PRRC2A, PRRC2B,
PSPC1, PTBP1, PTBP3, PTCD1, PUF60, PUS1, PUS7, QARS, RAMAC, RARS1, RBM10, RBM12, RBM14, RBM15, RBM19, RBM22, RBM27, RBM3, RBM39, RBM4, RBM42, RBMX, RCC1, RECQL, RFC1,
RFC2, RFC3, RFC4, RFC5, RLIM, RNASEH1, RNF181, RNF2, RNMT, RPA1, RPA2, RPA3, RPL17, RPL19, RPL22, RPL23, RPL23A, RPL24, RPL26, RPL26L1, RPL27A, RPL3, RPL31, RPL32, RPL35,
RPL36A, RPL38, RPL5, RPL8, RPN1, RPP30, RPP38, RPS10, RPS11, RPS12, RPS13, RPS14, RPS15A, RPS17, RPS18, RPS2, RPS23, RPS24, RPS25, RPS26, RPS27, RPS28, RPS29, RPS3, RPS3A,
RPS4X, RPS4Y1, RPS4Y2, RPS6, RPS7, RPS8, RPS9, RPUSD2, RRP12, RSL1D1, RTCA, RTCB, RTRAF, RUVBL1, RXRB, SART1, SCAF4, SDAD1, SERBP1, SF3A1, SF3A3, SF3B1, SF3B2, SF3B3, SF3B5,
SFPQ, SGPL1, SHMT2, SIAH1, SIAH2, SLIRP, SMARCAL1, SMARCC1, SMU1, SMURF2, SND1, SNRNP200, SNRNP70, SNRPA, SNRPA1, SNRPB2, SNRPC, SNRPD1, SNRPD2, SNRPD3, SNRPE, SPATS2L, SREK1, SRP14, SRP9,
SRPRA, SRRT, SRSF1, SRSF11, SRSF2, SRSF3, SRSF4, SRSF5, SRSF6, SRSF7, SRSF9, SSB, SSBP1, STAU1, STRAP, STRBP, SUB1, SUPT5H, SUPV3L1, SYNCRIP, SYNE1, TAF15, TARDBP, TARS2, TBL2,
TCAF1, TCP1, TFAM, TFB2M, TFPI, TGFBR1, TGFBR2, THRAP3, THUMPD1, TIA1, TIAL1, TJP1, TJP2, TLK2, TMEM214, TOLLIP, TOM1L1, TOP1, TOX4, TRA2B, TRIM25, TRIM28, TRIM56, TRMT112, TRMT2A,
TRMT6, TRMT61A, TRMT61B, TSLIG2, TSLIG3A, TSLIG3B, TSLIG3C, TSN, TSR1, TTN, TUBA1C, TUBB, TXN, U2AF1, U2AF2, U2SURP, UBAP2L, UBC, UHRF1, UPF1, USP10, USP39, USP7, VARS2, VPS35,
WRNIP1, XIAP, XPA, XRCC1, XRCC5, XRCC6, XRN2, YBX1, YBX3, YTHDC2, YTHDF1, YTHDF2, YTHDF3, ZC2HC1A, ZC3H15, ZC3H4, ZC3HAV1, ZFP91, ZNF512B, ZNF787, ZRANB2

Set: PEG10
paternally expressed 10. This is a paternally expressed imprinted gene that is thought to have been derived from the Ty3/Gypsy family of retrotransposons. It contains two overlapping open reading frames, RF1 and RF2, and expresses two proteins: a shorter, gag-like protein (with a CCHC-type zinc finger domain) from RF1; and a longer, gag/pol-like fusion protein (with an additional aspartic protease motif) from RF1/RF2 by -1 translational frameshifting (-1 FS). While -1 FS has been observed in RNA viruses and transposons in both prokaryotes and eukaryotes, this gene represents the first example of -1 FS in a eukaryotic cellular gene. This gene is highly conserved across mammalian species and retains the heptanucleotide (GGGAAAC) and pseudoknot elements required for -1 FS. It is expressed in adult and embryonic tissues (most notably in placenta) and reported to have a role in cell proliferation, differentiation and apoptosis. Overexpression of this gene has been associated with several malignancies, such as hepatocellular carcinoma and B-cell lymphocytic leukemia. Knockout mice lacking this gene showed early embryonic lethality with placental defects, indicating the importance of this gene in embryonic development. Additional isoforms resulting from alternatively spliced transcript variants, and use of upstream non-AUG (CUG) start codon have been reported for this gene. [provided by RefSeq, Oct 2014] (NCBI Entrez Gene Database, 23089)
Link: http://www.ncbi.nlm.nih.gov/gene/23089
